GO term: extracellular region (part 2 of 2)
Species: Drosophila melanogaster
Database: Gene Ontology annotations
Description: The space external to the outermost structure of a cell. For cells without external protective or external encapsulating structures this refers to space outside of the plasma membrane. This term covers the host cell environment outside an intracellular parasite.
Identifier: GO:0005576
Synonyms: extracellular
Parent terms: is a cellular anatomical structure
Child terms with annotated genes: external encapsulating structure (337); female germline ring canal outer rim (2); female germline ring canal inner rim (5); synaptic cleft (7); extracellular organelle (16); perivitelline space (18); extracellular protein-containing complex (10)
Aspect: cellular component
Evidence codes: EXP inferred from experiment; HDA high-throughput direct assay; IBA biological aspect of ancestor; IC inferred by curator; IDA direct assay; IEA electronic annotation; IKR key residues; IMP mutant phenotype; ISM sequence model; ISS sequence or structural similarity; NAS non-traceable author statement; TAS traceable author statement

Genes annotated directly, continued:
- Lsp1beta: located in, IDA PMID:38851190; IEA
- CG3376: is active in, IBA | located in, IDA PMID:37992718; IEA
- CG15203: located in, IEA; ISM PMID:18028914
- Obp50e: located in, IEA; ISM PMID:21527792
- PGRP-SC1a: is active in, IBA | located in, NAS PMID:11106397; IEA
- CG9168: located in, HDA PMID:18666829
- Obp69a: is active in, IBA | located in, IDA PMID:29630598; IEA; ISM PMID:21527792
- Obp83a: is active in, IBA | located in, IEA; ISM PMID:21527792
- Qsox3: is active in, IBA | located in, HDA PMID:18666829; HDA PMID:19411605; ISM PMID:11404480
- CG17575 (uncharacterized protein): is active in, IBA | located in, IDA PMID:16670001; HDA PMID:18666829; IEA; ISM PMID:15944079; 1 more
- Phk-3: located in, ISM PMID:16291998; ISM PMID:21527792
- Obp57e: is active in, IBA | located in, ISM PMID:21527792
- CG10730: located in, HDA PMID:18666829
- Sfp84E: located in, HDA PMID:18666829
- Npc2h: located in, HDA PMID:15466469; IDA PMID:22580186; IEA
- GLaz: located in, IDA PMID:10949044; IDA PMID:33893307
- Cht5: is active in, IBA | located in, IDA PMID:18342251; IEA
- Tep4: located in, IDA PMID:28874153; IDA PMID:41564131; IEA; ISM PMID:15944345
- gd: located in, EXP PMID:9477324; TAS; IEA
- Obp49a: located in, IEA; ISM PMID:21527792
- CG9029: located in, HDA PMID:18666829; HDA PMID:19411605; ISM PMID:15944345
- CecA2: is active in, IBA | located in, IDA PMID:16291998; IDA PMID:16510152; IDA PMID:2390977; IEA
- Nep4 (Neprilysin 4): located in, IDA PMID:19880729
- CG6168: located in, ISM PMID:15944345
- ea (easter): is active in, IBA | located in, IDA PMID:12421704; EXP PMID:9477324; TAS; IEA
- lectin-21Ca (lectin-21Ca): located in, ISM
- upd2: is active in, IDA PMID:20841381 | located in, IDA PMID:16277982; IDA PMID:21262354; IDA PMID:29017032; TAS
- nur: located in, IDA PMID:30705188; IEA
- CG34034: located in, HDA PMID:18666829; HDA PMID:19411605
- Obp84a: located in, IEA; ISM PMID:21527792
- PGRP-SB1: is active in, IBA | located in, IDA PMID:11106397; IEA
- Mmp1: is active in, IBA | located in, IDA PMID:28300207
- CG11630: located in, HDA PMID:18666829
- CG15293: is active in, IDA PMID:41231943 | located in, HDA PMID:15466469
- Alp4 (Alkaline phosphatase 4): located in, ISM PMID:11404480; ISM PMID:15944345
- CG2915: is active in, IBA | located in, HDA PMID:15466469; IEA
- CG32201: located in, ISM PMID:21672851
- egr: is active in, IDA PMID:12176339; IDA PMID:27076079; IBA | located in, EXP PMID:12894227; IEA
- verm: located in, IDA PMID:16431370; IEA
- Ebp: located in, IDA PMID:11267893; HDA PMID:18666829; HDA PMID:19411605; IEA
- CG2852: located in, HDA PMID:15466469; IDA PMID:16670001; HDA PMID:18666829; HDA PMID:19411605
- BG642167: located in, ISM PMID:15944345; ISM PMID:21672851
- Obp73a: located in, IEA; ISM PMID:21527792
- lectin-46Cb: located in, HDA PMID:18666829; ISM PMID:15944345
- CG3640: is active in, IBA | located in, IEA; ISM PMID:15944079
- Obp19d: is active in, IBA | located in, IEA; ISM PMID:21527792
- Fkbp14: located in, IDA PMID:16670001
- Acp36DE: located in, IDA PMID:16670001; HDA PMID:18666829; HDA PMID:19411605; TAS PMID:9474779; 3 more
- Spn28Dc (Serpin 28Dc): is active in, IBA | located in, IMP PMID:18801354; IEA; ISM PMID:19849829
- CG34051: located in, HDA PMID:18666829
- Acp29AB: located in, HDA PMID:18666829; IEA; ISM PMID:15944345
- Ilp1: located in, TAS; IEA; ISS PMID:11250149
- Fer1HCH: located in, EXP PMID:11804801; HDA PMID:15466469; EXP PMID:26192321; IEA
- peg: is active in, IDA PMID:34580289 | located in, IEA
- Spn85F: is active in, IBA | located in, IEA; ISM PMID:19849829
- Sfp33A2: located in, HDA PMID:18666829
- CheA46a: located in, ISM PMID:11904775
- Mst57Da: located in, HDA PMID:18666829; HDA PMID:19411605; NAS PMID:7711745; IEA; 2 more
- Amy-p: is active in, IBA | located in, HDA PMID:15466469
- mfas: located in, HDA PMID:18666829
- Obp19b: is active in, IBA | located in, IEA; ISM PMID:21527792
- to: is active in, IBA | located in, IDA PMID:10892651; IDA PMID:17257054; IEA
- Acp98AB: located in, TAS PMID:9474779; IEA; ISM PMID:15944345
- lectin-24Db: located in, ISM PMID:11960993
- BomS5: located in, EXP PMID:29920489; IEA; ISM PMID:16291998
- CG17739: is active in, IDA (produced by FBbt:00005144) PMID:41604263
- Argk1: is active in, IBA | located in, HDA PMID:15466469
- CG8420: located in, ISM PMID:21672851
- CG3349: located in, ISM PMID:21672851
- lbm: located in, IDA PMID:8596956; ISS PMID:8596956
- CG31296: is active in, IBA | located in, IEA; ISM PMID:15944079
- Obp99a: is active in, IBA | located in, ISS; IEA; ISM PMID:21527792
- CG4306: located in, HDA PMID:15466469
- CheB38b: located in, ISM PMID:11904775; ISS PMID:18952610
- PH4alphaNE2 (prolyl-4-hydroxylase-alpha NE2): located in, ISM PMID:22189604
- Nplp3: located in, NAS PMID:12171930; IEA
- CG11131: located in, ISM PMID:21672851
- Obp56a: is active in, IBA | located in, ISS; IEA; ISM PMID:21527792
- Trissin: located in, IEA; ISM PMID:21939639
- Drsl6: located in, IEA; ISM PMID:16157672; ISS PMID:16157672
- CheA87a: located in, ISM PMID:11904775
- Acp33A: located in, HDA PMID:18666829; HDA PMID:19411605; TAS PMID:9474779; IEA; 1 more
- Est-6: located in, HDA PMID:18666829; HDA PMID:19411605; IDA PMID:28393888; IEA
- Qsox4: is active in, IBA | located in, ISM PMID:22189604
- tctn: located in, ISS PMID:16357211
- Dup99B: located in, HDA PMID:18666829; IEA
- Obp46a: located in, IEA; ISM PMID:21527792
- CecB: is active in, IBA | located in, IDA PMID:16291998; IDA PMID:16510152; IDA PMID:2390977; IEA
- CG34129: located in, HDA PMID:18666829; IEA
- msopa: located in, HDA PMID:18666829; ISM PMID:15944345
- Vap33: located in, IDA PMID:18555774
- sog: is active in, IBA | located in, IDA PMID:11782317; EXP PMID:20599894; IDA PMID:9363950; IEA
- Hug (Hugin): located in, NAS PMID:12171930; IDA PMID:16441518; IEA
- Notum: located in, IDA PMID:12000788; EXP PMID:12015973; IDA PMID:25731175; IEA
- cv (crossveinless): is active in, IBA | located in, IDA PMID:15936330; IEA
- Npc2b: located in, HDA PMID:18666829; IEA
- CG15635: located in, HDA PMID:18666829
- Pvf1: is active in, IBA | located in, IDA PMID:11595182; IDA PMID:15056618
- cv-2: is active in, IBA | located in, IDA PMID:18539121; IEA
- beta4GalNAcTA: located in, EXP PMID:15563714; IEA
- GNBP-like3: is active in, IDA PMID:38175756 | located in, IEA
- ITP: located in, IEA; ISM
- sun: located in, IDA PMID:15133470
- fs(1)M3: is active in, IBA | located in, IDA PMID:28179368; IEA
- edin (elevated during infection): located in, IDA PMID:16510152; IDA PMID:22606343
- NimB3: located in, ISM PMID:17363253
- Spn28B: is active in, IBA | located in, HDA PMID:18666829; IEA
- QC: located in, IDA PMID:17722885; IEA
- tld: is active in, IBA | located in, IDA PMID:9363950; IEA
- ltl: located in, IDA PMID:21266407
- CG34177: located in, IEA; ISM PMID:18028914
- CG10467: located in, HDA PMID:15466469
- lama: is active in, IBA | located in, IDA PMID:16077094; IEA
- Npc2a (Niemann-Pick type C-2a): located in, IDA PMID:22580186; IEA
- Idgf2 (Imaginal disc growth factor 2): is active in, IBA | located in, HDA PMID:15466469; IDA PMID:28230183; NAS PMID:9847235; IEA
- CG18749: located in, ISM PMID:21672851
- Dscam1: located in, EXP PMID:16109846; IEA
- Spn77Ba (Serpin 77Ba): is active in, IBA | located in, IDA PMID:18854145; IEA
- CG18284: located in, HDA PMID:18666829; ISM PMID:15944345
- Listericin: located in, IDA PMID:20348097
- sli: located in, IDA PMID:2176636; EXP PMID:32994163; IEA
- Mst57Db: located in, HDA PMID:18666829; NAS PMID:7711745; IEA; ISM PMID:15944345
- grk: located in, IDA PMID:11782411
- CG10433: located in, HDA PMID:18666829; ISM PMID:15944345
- Ten-a: located in, ISM PMID:7684246
- Acp26Aa: located in, HDA PMID:18666829; HDA PMID:19411605; EXP PMID:3142802; IEA; 2 more
- ssp7: located in, HDA PMID:18666829; HDA PMID:19411605; IEA; ISM PMID:18028914
- orion: is active in, IDA PMID:33758182; IMP PMID:33758182
- Eh: located in, IEA; ISM PMID:8344291
- Sgs1: is active in, IDA PMID:825230
- pyr: located in, IDA PMID:20687959
- Ag5r: is active in, IBA | located in, IEA; ISM PMID:15944079; ISM PMID:9218711
- Bbd: is active in, IDA PMID:41231943 | located in, HDA PMID:18666829
- nkt: located in, IDA PMID:31353186
- Acp53C14a: located in, HDA PMID:18666829; HDA PMID:19411605
- Ama: located in, IDA PMID:10970840
- CG34002: is active in, IBA | located in, HDA PMID:18666829; IEA; ISM PMID:22189604
- Apoltp: is active in, IDA PMID:25275323 | located in, IDA PMID:22844248; IEA
- CG44008: located in, HDA PMID:18666829
- yellow-f2: is active in, IBA | located in, IDA PMID:12164780; HDA PMID:15466469; IEA
- mtg: located in, IDA PMID:19235718; IDA PMID:22234957; IEA
- Pde1c: located in, HDA PMID:18666829
- CG17242: located in, HDA PMID:18666829; IEA
- Sfp26Ad: located in, HDA PMID:19411605
- CG14034: is active in, IBA | located in, HDA PMID:18666829; HDA PMID:19411605; IEA; ISM PMID:15944345
- CG33259: located in, HDA PMID:18666829; IEA
- BaraA2 (Baramicin A2): is active in, IDA PMID:16291998; IDA PMID:16510152; IDA PMID:34432851; IDA PMID:9736738 | located in, IEA; ISM PMID:35714143
- CG31659 (uncharacterized protein): located in, HDA PMID:18666829
- SPE: is active in, IBA | located in, IC PMID:16631589; TAS; IEA
- resilin: is active in, IBA | located in, NAS PMID:11483432
- ImpE2: located in, IDA PMID:2115480; IEA
- Wnt4: is active in, IBA | located in, NAS PMID:11970894; IEA; ISS; ISM PMID:7867502
- Cpr49Ac: located in, HDA PMID:15466469
- Timp (Tissue inhibitor of metalloproteases): located in, EXP PMID:14567681; IEA
- Spn77Bc: is active in, IBA | located in, HDA PMID:18666829; IEA; ISM PMID:11404480; ISM PMID:15944345
- Akr1B: located in, IDA PMID:31350199
- Wnt6: is active in, IBA | located in, IEA; ISS
- scw: is active in, IBA | located in, IDA PMID:24560644; IEA; ISS PMID:7958918
- Lcp65Ag1: located in, NAS PMID:9654737
- TotZ: located in, IDA PMID:11409894; IEA; ISM PMID:11409894; ISS PMID:11409894
- CG11037: located in, HDA PMID:18666829
- Adgf-A: is active in, IBA | located in, IDA PMID:11904370; IEA
- PGRP-SA: is active in, IBA | located in, IDA PMID:11742401; IEA
- Nepl21: located in, HDA PMID:15466469
- CG14132: located in, IEA; ISM PMID:18028914
- CG16820: is active in, IBA | located in, ISS PMID:12435630
- cmpy: is active in, IBA | located in, IDA PMID:25453556; IEA
- CG4546: is active in, IBA | located in, HDA PMID:19411605
- CG11458: located in, ISM PMID:16291998
- CG1552: located in, ISM PMID:18028914
- CG11113: located in, ISM PMID:21672851
- Sfp24Bb: located in, HDA PMID:18666829; HDA PMID:19411605
- Diedel (diedel): located in, IDA PMID:22442689; IDA PMID:26739560; IMP PMID:30036358; IEA
- magu: is active in, IBA | located in, IDA PMID:20453847; IEA
- psh (persephone): is active in, IBA | located in, IDA PMID:12098703; IEA
- a10: located in, IEA; ISM PMID:21527792
- Sgs3: is active in, IDA PMID:825230 | located in, IEA
- Jhbp5: is active in, IBA | located in, HDA PMID:18666829; ISS PMID:12435630
- tsl (torso-like): located in, IDA PMID:11959840; IDA PMID:28087630; IDA PMID:29440191; IEA
- SP: located in, TAS PMID:11869341; HDA PMID:18666829; HDA PMID:19411605; EXP PMID:3135120; 3 more
- CG43319 (uncharacterized protein): located in, HDA PMID:19411605
- eys: is active in, IBA | located in, IDA PMID:17011488; IDA PMID:17036004; IEA
- Crys: is active in, IBA | located in, ISM PMID:10049575
- Cpr67Fb: located in, HDA PMID:18666829
- Spn43Ad: is active in, IBA | located in, IEA; ISM PMID:19849829
- sphe: located in, IC PMID:16631589; IEA
- Fs: is active in, IBA | located in, IDA PMID:18077144
- natalisin: is active in, IDA PMID:23980168
- RNaseX25: is active in, IBA | located in, IEA; ISM PMID:15944345
- Obp51a: is active in, IBA | located in, HDA PMID:18666829; HDA PMID:19411605; ISM PMID:21527792
- NLaz: located in, IDA PMID:10949044; HDA PMID:18666829; IEA
- CG1701: located in, HDA PMID:18666829
- Eig71Ej: located in, ISM PMID:8568884
- Sfp79B: located in, HDA PMID:18666829; HDA PMID:19411605
- dpr16: located in, ISM PMID:23827685
- CG31482: is active in, IBA | located in, IEA; ISM PMID:15944079
- daw: is active in, IBA | located in, EXP PMID:17119021; IC PMID:25284780; IEA
- Obp50d: located in, IEA; ISM PMID:21527792
- Sfp24C1: located in, HDA PMID:18666829; HDA PMID:19411605
- EbpII (Ejaculatory bulb protein II): located in, HDA PMID:18666829; HDA PMID:19411605; NAS PMID:7619487; IEA
- NimB5: located in, ISM PMID:17363253
- upd1: located in, IDA PMID:16277982; IDA PMID:21262354; IDA PMID:21350010; IDA PMID:9784499; 1 more
- CG9525: located in, ISM PMID:21672851
- Obp57d: is active in, IBA | located in, ISM PMID:21527792
- Ilp4: is active in, IBA | located in, TAS; IEA; ISS PMID:11250149
- Obp58b: located in, IEA; ISM PMID:21527792
- Idgf6: is active in, IBA | located in, HDA PMID:15466469; IDA PMID:18342251; IEA
- dpp: is active in, IDA PMID:37054707; IBA | located in, IDA PMID:11136981; IDA PMID:11136982; IDA PMID:15936330; IDA PMID:1692958; 5 more
- modSP (modular serine protease): is active in, IBA | located in, EXP PMID:19590012; IEA
- Sod3 (Superoxide dismutase 3): located in, IDA PMID:21635891; IEA
- NijA: located in, EXP PMID:16815999; IEA
- BomBc1: is active in, IDA PMID:9736738 | located in, EXP PMID:29920489; IEA
- Obp58d: located in, IEA; ISM PMID:21527792
- CG31145: is active in, IBA | located in, IDA PMID:22900076; ISS; IEA
- CG10041: located in, HDA PMID:18666829
- Jhbp16: is active in, IBA | located in, ISS PMID:22020223
- PGRP-SC1b: is active in, IBA | located in, NAS PMID:11106397; IEA; ISS PMID:15199956
- CG31883: located in, HDA PMID:18666829; HDA PMID:19411605
- Fbp2: located in, IDA PMID:38851190
- Sgsf: is active in, IDA PMID:35196492
- Obp57b: located in, ISM PMID:21527792
- lectin-30A: located in, HDA PMID:18666829; HDA PMID:19411605
- Gel: located in, HDA PMID:15466469; IDA PMID:8175883; IEA
- Qsox2 (Quiescin sulfhydryl oxidase 2): is active in, IBA | located in, HDA PMID:18666829; HDA PMID:19411605; ISM PMID:15944345
- Vm26Aa: located in, EXP PMID:18514182; IEA
- Obp56g: is active in, IBA | located in, HDA PMID:18666829; HDA PMID:19411605; IEA; ISM PMID:21527792
- Met75Ca: located in, HDA PMID:18666829
- CG3662: located in, HDA PMID:19411605
- Lsp2: located in, IDA PMID:38851190; IEA
- ndl: located in, IDA PMID:28179368
- AstA: located in, IDA PMID:21214272; IEA; ISM
- Pvf2: is active in, IDA PMID:25130174
- CG3505: is active in, IBA | located in, HDA PMID:15466469; IEA
- Eig71Ef: located in, ISM PMID:8568884
- Spn88Ea (Serpin 88Ea): is active in, IBA | located in, HDA PMID:15466469; EXP PMID:19581577; IEA
- Obp8a: is active in, IBA | located in, ISM PMID:21527792
- Obp83b: is active in, IBA | located in, IEA; ISM PMID:21527792
- CG10651: is active in, IBA | located in, HDA PMID:18666829; IEA; ISM PMID:15944079
- beta4GalNAcTB: located in, EXP PMID:15563714; IEA
- CG9997: located in, HDA PMID:18666829; HDA PMID:19411605; ISM PMID:15944345
- Obp58c: located in, IEA; ISM PMID:21527792
- CheA29a: located in, ISM PMID:11904775
- CG9806: is active in, IBA | located in, ISM
- betaGlu: is active in, IBA | located in, ISS
- CG8160: located in, HDA PMID:15466469
- shf: is active in, IBA | located in, IDA PMID:15691766; IDA PMID:22951645; IEA
- CG31418: located in, HDA PMID:18666829
- Idgf5 (Imaginal disc growth factor 5): is active in, IBA | located in, HDA PMID:15466469; NAS PMID:9847235; IEA
- spz5: is active in, IBA | located in, IDA PMID:31088910; IEA
- CG42326: located in, ISM PMID:21672851
- Orcokinin: is active in, NAS PMID:34742859
- Peritrophin-A: located in, HDA PMID:18666829; IEA
- CG31704 (uncharacterized protein): located in, HDA PMID:18666829; HDA PMID:19411605
- Cow: is active in, IBA | located in, IDA PMID:25360738; IEA
- Mst57Dc (Male-specific transcript 57Dc): located in, HDA PMID:18666829; HDA PMID:19411605; NAS PMID:7711745; IEA; 1 more
- Jhbp7: is active in, IBA | located in, ISS PMID:12435630
- Sgs8: is active in, IDA PMID:825230
- nw: located in, IDA PMID:26190146
- CG15537: is active in, IBA | located in, ISS; IEA
- srw: is active in, IDA PMID:41791450; IBA
- ImpL2: located in, IDA PMID:21108726; IEA
- CG34130: located in, HDA PMID:18666829; IEA
- Sfp60F: located in, HDA PMID:18666829; HDA PMID:19411605
- CG9095: located in, ISS PMID:16475980
- GNBP3: is active in, IDA PMID:38175756; IBA | located in, ISS; IEA
- Sfp33A1: located in, HDA PMID:18666829; HDA PMID:19411605
- Pxt: located in, IDA PMID:18216169; IEA
- Sfp36F: located in, HDA PMID:19411605
- Lsp1gamma: located in, IDA PMID:38851190; IEA
- Spn100A: is active in, IBA | located in, IEA; ISM PMID:19849829
- mas (masquerade): located in, IDA PMID:7851790; IDA PMID:8817456; IEA
- Cht4 (Chitinase 4): is active in, IBA | located in, IDA PMID:18342251; IEA
- miple1: is active in, IBA | located in, IDA PMID:16220264; IEA
- CG14913: located in, ISM PMID:21672851
- Obp59a: located in, EXP PMID:30230472; IEA; ISM PMID:21527792
- CheB38a: located in, ISM PMID:11904775; ISS PMID:18952610
- Sfp93F: located in, HDA PMID:19411605
- shv: located in, IDA PMID:27191715; IDA PMID:28219985; IEA
- Mcr: located in, IDA PMID:16336044; IEA
- NT1: is active in, IBA | located in, IDA PMID:31088910; IEA
- Dso1 (Daisho1): is active in, IDA PMID:9736738 | located in, NAS PMID:12171930; IDA PMID:16291998; IDA PMID:16510152; IDA PMID:32038657; 1 more
- vn: is active in, IBA | located in, IDA PMID:8824589; NAS PMID:8824589; IEA
- Obp56c: is active in, IBA | located in, IEA; ISM PMID:21527792
- amon (amontillado): is active in, IBA | located in, IDA PMID:10749852; IEA
- CG11598: located in, HDA PMID:18666829; ISM PMID:15944345
- AttB: located in, TAS PMID:10767526; IDA PMID:16291998; IDA PMID:16510152; IEA
- Tg: located in, IDA PMID:30974174
- Dh31: is active in, IBA | located in, IDA PMID:21214272; IEA; ISM
- Acp63F: located in, HDA PMID:18666829; IEA; ISM PMID:15944345
- Tk: located in, IDA PMID:10801863; IDA PMID:21214272; IEA
- Cht2 (Chitinase 2): is active in, IBA | located in, IDA PMID:27832982
- Vm32E: located in, IDA PMID:2495206; IEA

Genes annotated directly: is active in, IBA (193):
CG30274, Cpr66D, Cht11, Cpr92A, SP1029, Ance-4, Cpr23B, CtsL1, Ppt2, CG3604, CG11865, CtsF, CG7231, Ccp84Ag, CG14892, fdl, CG8952, CG15254, Ppt1, CG31219, Cpr5C, Cpr62Bc, CG30288, CG18563, CG46339,
CG7631, CG13670, Ance-2, Jhbp10, CG5715, CG3502, Pal1, CG31343, CG15253, CG43110, slow, CG30287, CG31445, CG43124, CG11841, CG8539, olf413, Cpr66Cb, CG10472, CG8870, Jon44E, CG17572, sas, fz4, Tbh,
Cpr30F, CG6865, CG34462, Qsox1, CG34171, Cpr57A, CG15255, Mipp2, PGRP-LD, CG32750, Amy-d, CG9294, Cpr76Bd, Hexo1, CG40470, CG42335, CG18735, CG31233, CG33160, CG31200, PGRP-LF, Ccn, CG6763, dally, CG43335,
Jon25Biii, CG30286, Cpr92F, Ccp84Ac, CG4017, CG14227, CG8774, superdeath, Ccp84Ab, CG33460, CG4914, Cpr50Cb, CG4793, Ance-3, CG6337, CG12716, CG32055, CG8564, Ccp84Ae, CG11529, CG2111, CG10280, Cpr35B, CG7142, CG3088,
CG6696, CG42694, Cpr76Bc, CG33465, CG4650, CG30082, CG8079, CG11842, CG42538, CG31199, CG32379, Cpr72Eb, CG31198, Ccp84Aa, Cpr62Bb, Cpr56F, Btnd, Cpr64Ab, CG34458, CG8773, vanin-like, CG4613, CG4678, CtsL4, CtsL3,
fz3, CG32473, CG8945, Mipp1, dlp, CG17404, CG30414, Jhbp3, CG34409, Cpr64Aa, CG32354, Argk2, MP1, CG6067, CG12133, Cpr62Ba, CG33127, CG43742, CG8562, CG42367, Edg84A, CtsL2, CG7653, Cpr76Bb, CG34316,
CG11951, CG18557, CG18095, CG10232, CG30088, Cpr30B, Cpr76Ba, CtsB, Cpr67B, Ccp84Af, CG34461, CG42264, Cpr64Ad, CG1077, Cpr50Ca, CG34276, CG31205, CG18417, Cpr64Ac, CG6974, CG3108, CG43125, frm, CG8563, Cpr31A,
PGRP-LA, CG6592, CG9377, CG31220, CG10469, CG30323, CG11843, CG18636, CG30091, CG9649, CG8560, CG14088, CG30087, Jon74E, CG3355, Psa, CG10663, Ace

Genes annotated directly: located in, IEA (246):
a5 betaTry alpha-Est8 fw obst-B CG11912 CG42764 frac etaTry CG16704 CG7248 CG34426 CG34427 teq CG42878 CG10154 Mur2B obst-I gammaTry CG4653 CG42525 CG5897 Mur18B CG6933 CG30371
CG10405 cd fj iotaTry CG4271 loh deltaTry sala CG5756 Npc2f CG3348 GILT3 l(3)72Dr CG8299 CG17571 LpR2 Muc96D Send2 Cp15 CG33263 CG5554 CG11911 DptA CG14507 CG12056
dec GIIIspla2 ng3 Est-P CG42728 epsilonTry CG16965 CG14125 Cp16 CG4666 BomS4 CG11409 CG34178 CG42500 CG16998 CG5883 S1P CG3700 CG13312 CG30375 Try29F kappaTry CG14780 Ccdc39 obst-G
thw CG9631 Send1 CG13676 CG13075 CG7997 CG17826 CG11170 cysu CG14304 CG3650 CG32024 NetA CG4927 Peritrophin-15b CG31267 obst-A Gdi Muc26B CG12951 ana CG30503 CG9372 Hmt-1 CG33459
Muc68E CG17145 Jhe Ser12 CG2145 CG17234 CG31609 CG8172 ninaG CG42331 Sap-r Ser6 CG1299 obst-F CG4835 dpy BthD obst-H CG34215 Cda4 CG31681 ng1 CG33986 CG32284 Gasp
Pxd Sema2b CG42397 Vm34Ca CG7252 clt CG34282 CG32270 Cp18 CG31077 ng4 CG6403 CG7320 CG13806 CG32271 Cda5 alphaTry CG32302 CG42296 CG31954 CG42828 CG30025 CG3009 Jhedup NetB
Gld Muc18B CG13308 Cp19 l(3)72Dp Ser8 CG30103 GXIVsPLA2 zetaTry CG34220 CG9672 Vm26Ac CG43218 sPLA2 CG30148 CG32808 CG14301 GILT1 CG8192 CG43896 CG14607 CG11999 NTPase mgl CG7290
CG43294 GILT2 CG31821 CG46042 CG13675 Npc2c CG9676 CG32523 CG13643 CG13837 CG4998 CG7546 hig CG8100 CG45546 CG14089 ckd CG11570 nolo hiro Hasp CG42494 CG17147 CG7829 CG14957
CG32277 CG10725 Ppn CG3795 CG11670 CG17239 Cp36 thetaTry CG32036 Npc2d CG6048 Tsp CG33159 CG42729 uif BomBc2 CG34324 obst-E ng2 CG7298 CG34189 CG12009 obst-J CG30031 CG33985
CG14244 Muc68D CG43673 CG42237 CG42249 Mur89F CG32483 CG10140 CG4009 Muc11A lambdaTry CG30197 CG16749 CG12780 CG1304 CG32260 CG31823 CG6414 LysRS CG7017 CG6996

Genes annotated directly: is active in, IBA | located in, IEA (155):
Actbeta, Adgf-A2, Adgf-B, Adgf-E, Amyrel, CG10116, CG10163, CG10357, CG10477, CG10764, CG11836, CG12256, CG12374, CG13282, CG13318, CG13527, CG13562, CG13748, CG14820, CG14990, CG15418, CG15533, CG15534, CG15873, CG16710,
CG17191, CG17192, CG17211, CG17292, CG17380, CG17475, CG17477, CG18179, CG18180, CG18223, CG18258, CG18420, CG18478, CG18585, CG18641, CG18754, CG1986, CG30083, CG30098, CG30187, CG30283, CG30289, CG3097, CG3117, CG31265,
CG31266, CG31269, CG31326, CG31827, CG31869, CG32052, CG32751, CG33225, CG33226, CG33461, CG34049, CG34447, CG34448, CG3556, CG3916, CG4053, CG4267, CG4270, CG42716, CG42780, CG42827, CG43336, CG43366, CG4408, CG4477,
CG4582, CG5235, CG5246, CG5255, CG5639, CG5665, CG5909, CG5966, CG6271, CG6277, CG6283, CG6295, CG6296, CG6431, CG6472, CG6675, CG6847, CG6867, CG7025, CG7367, CG7542, CG8329, CG8738, CG9673, CG9733,
CG9737, Cht10, Cht12, Cht6, Cht7, Cht8, CREG, Erasp, fs(1)N, Hayan, IM33, Jon25Bi, Jon25Bii, Jon65Ai, Jon65Aii, Jon65Aiii, Jon65Aiv, Jon66Ci, Jon66Cii, Jon99Ci, Jon99Cii, Jon99Ciii, Jon99Fi, Jon99Fii, l(2)k05911,
Loxl1, Loxl2, myo, PGRP-LC, PGRP-SC2, Pxn, SPH93, Spn28Da, Spn28Db, Spn31A, Spn42Db, Spn42Dc, Spn47C, Spn55B, sxe2, tpr, Tsf2, Tsf3, yellow-b, yellow-c, yellow-d, yellow-d2, yellow-e, yellow-e2, yellow-e3,
yellow-g, yellow-g2, yellow-h, yellow-k, yip7

Genes annotated directly: located in, ISS (28):
CG11159, CG1492, CG16756, CG16799, CG17636, CG1791, CG30062, CG31832, CG42486, CG43055, CG4829, CG6421, CG6429, CG6656, CG7798, CG8492, CG9449, CG9451, CG9593, lectin-21Cb, lectin-22C, lectin-28C, LysB, LysD, LysE,
LysP, LysS, LysX

Genes annotated directly: is active in, IBA | located in, IEA; ISM (4):
CG16995 CG43777 CG43775 CG43776

Genes annotated directly: located in, ISS; IEA (9):
- CG41520 (uncharacterized protein)
- BomS6 (Bomanin Short 6)
- CG8460 (uncharacterized protein)
- CG9849 (uncharacterized protein)
- CG42259 (uncharacterized protein)
- l(2)34Fc (lethal (2) 34Fc)
- BomT2 (Bomanin Tailed 2)
- Obp85a (Odorant-binding protein 85a)
- 7B2 (7B2)

Shown not to apply (3):
- BaraB (Baramicin B): located in, IKR PMID:35714143
- AttD (Attacin-D): located in, IDA PMID:39719708; ISS
- ChLD3 (Chitin and LDLR binding deacetylase 3): located in, IKR PMID:18342249

Further genes annotated to more specific terms (203):
Acp65Aa, Acph-1, AdamTS-A, AdamTS-B, Arc1, Arc2, Argp, atk, babos, CG10031, CG10359, CG1136, CG11381, CG12398, CG12517, CG13022, CG13083, CG13084, CG13113, CG13114, CG13299, CG13998, CG14187, CG14309, CG14515,
CG15080, CG15570, CG15571, CG15721, CG15754, CG15756, CG15908, CG18745, CG1889, CG2150, CG30046, CG30203, CG30280, CG30281, CG31661, CG31926, CG31928, CG31999, CG32066, CG32373, CG32564, CG32642, CG3534, CG3544, CG4066,
CG42342, CG43333, CG45067, CG5455, CG5550, CG5758, CG6788, CG7668, CG8399, CG8642, CG8927, CG9297, CG9452, CG9500, cher, ck, Col4a1, Cp38, Cp7Fa, Cp7Fb, Cp7Fc, Cpr100A, Cpr11A, Cpr11B, Cpr12A,
Cpr47Ea, Cpr47Eb, Cpr47Ec, Cpr47Ed, Cpr47Ee, Cpr47Ef, Cpr47Eg, Cpr49Aa, Cpr49Ab, Cpr49Ad, Cpr49Ae, Cpr49Af, Cpr49Ag, Cpr49Ah, Cpr60D, Cpr65Au, Cpr65Av, Cpr65Aw, Cpr65Ax1, Cpr65Ax2, Cpr65Ay, Cpr65Az, Cpr65Ea, Cpr65Eb, Cpr65Ec,
Cpr67Fa1, Cpr67Fa2, Cpr72Ea, Cpr73D, Cpr78Ca, Cpr78Cb, Cpr78Cc, Cpr78E, Cpr97Ea, Cpr97Eb, Creld, Dg, dsx-c73A, Edg78E, Fas1, flz, fra, Galphas, hts, kel, knk, kuz, l(2)gl, l(3)mbn, LanA,
LanB1, LanB2, Lcp1, Lcp2, Lcp3, Lcp4, Lcp65Aa, Lcp65Ab2, Lcp65Ac, Lcp65Ad, Lcp65Ae, Lcp65Af, Lcp65Ag2, Lcp65Ag3, Lpin, Meltrin, Mon1, Mp, mspo, Muc12Ea, Muc14A, Muc30E, Muc4B, Muc55B, Muc68Ca,
Muc91C, Mur11Da, Mur29B, Mur82C, nompA, Pcp, Peritrophin-15a, prc, promL, Prx1, sca, Sdc, sdk, SP2353, sqh, stl, stw, Tb, Ten-m, Tig, trol, Twdlalpha, TwdlB, Twdlbeta, TwdlC,
TwdlD, TwdlE, TwdlF, TwdlG, TwdlH, TwdlJ, TwdlK, TwdlL, TwdlM, TwdlN, TwdlO, TwdlP, TwdlQ, TwdlR, TwdlS, TwdlT, TwdlV, TwdlW, TwdlX, TwdlY, TwdlZ, Vajk1, Vajk2, Vajk3, Vajk4,
vkg, wb, wls
